# apoptotic DNA fragmentation

Organism: Mus musculus
Source: Gene Ontology annotations
Aspect: biological process
Evidence codes: IBA biological aspect of ancestor; IDA direct assay; IEA electronic annotation; IMP mutant phenotype; ISO sequence orthology; ISS sequence or structural similarity

The cleavage of DNA during apoptosis, which usually occurs in two stages: cleavage into fragments of about 50 kbp followed by cleavage between nucleosomes to yield 200 bp fragments.

Genes annotated directly (9):
- Cck (cholecystokinin): involved in, ISO
- Dnase1l3 (deoxyribonuclease 1-like 3): acts upstream of or within, IDA PMID:12050166 | involved in, IBA; IEA; ISO
- Endog (endonuclease G): acts upstream of or within, IMP PMID:14663139 | involved in, IBA
- Dffa (DNA fragmentation factor, alpha subunit): involved in, IEA
- Vps54 (VPS54 GARP complex subunit): involved in, IMP PMID:11403940
- Foxl2 (forkhead box L2): involved in, ISS; IEA; ISO
- Nme1 (NME/NM23 nucleoside diphosphate kinase 1): involved in, ISS; IEA; ISO
- Dffb (DNA fragmentation factor, beta subunit): acts upstream of or within, ISO PMID:15572351 | involved in, IEA; IBA; ISO
- Blvra (biliverdin reductase A): acts upstream of or within, IMP PMID:25239864

Genes annotated directly: involved in, IBA (4):
- Dicer1 (dicer 1, ribonuclease type III)
- Exog (exo/endonuclease G)
- Dnase2b (deoxyribonuclease II beta)
- Dnase2a (deoxyribonuclease II alpha)

Identifier: GO:0006309
Synonyms: DNA catabolic process during apoptosis; DNA catabolism during apoptosis; DNA fragmentation involved in apoptotic nuclear change; endonucleolytic DNA catabolic process involved in apoptosis
Parent terms: is a DNA catabolic process; part of apoptotic nuclear changes
